Isradipine Action Pathway
Homo sapiens, PathWhiz, Enrichment Map gene sets

Identifier: PW000393

Genes (47):
- KCND3 (potassium voltage-gated channel subfamily D member 3)
- SNTB1 (syntrophin beta 1)
- KCNJ2 (potassium inwardly rectifying channel subfamily J member 2)
- KCNQ1 (potassium voltage-gated channel subfamily Q member 1)
- ATP1A4 (ATPase Na+/K+ transporting subunit alpha 4)
- TPM2 (tropomyosin 2)
- KCNJ11 (potassium inwardly rectifying channel subfamily J member 11)
- ABCC9 (ATP binding cassette subfamily C member 9)
- SLC8A1 (solute carrier family 8 member A1)
- HCN4 (hyperpolarization activated cyclic nucleotide gated potassium channel 4)
- CACNA2D2 (calcium voltage-gated channel auxiliary subunit alpha2delta 2)
- ATP1A1 (ATPase Na+/K+ transporting subunit alpha 1)
- CACNA1G (calcium voltage-gated channel subunit alpha1 G)
- DLG1 (discs large MAGUK scaffold protein 1)
- KCNE2 (potassium voltage-gated channel subfamily E regulatory subunit 2)
- ATP1B4 (ATPase Na+/K+ transporting family member beta 4)
- KCNJ5 (potassium inwardly rectifying channel subfamily J member 5)
- ATP1B1 (ATPase Na+/K+ transporting subunit beta 1)
- KCNJ3 (potassium inwardly rectifying channel subfamily J member 3)
- SNTA1 (syntrophin alpha 1)
- KCNIP2 (potassium voltage-gated channel interacting protein 2)
- PLN (phospholamban)
- KCNH2 (potassium voltage-gated channel subfamily H member 2)
- ATP1B2 (ATPase Na+/K+ transporting subunit beta 2)
- ALG10B (ALG10 alpha-1,2-glucosyltransferase B)
- TPM1 (tropomyosin 1)
- PRKACA (protein kinase cAMP-activated catalytic subunit alpha)
- SNTB2 (syntrophin beta 2)
- KCNJ4 (potassium inwardly rectifying channel subfamily J member 4)
- CACNA1C (calcium voltage-gated channel subunit alpha1 C)
- RYR2 (ryanodine receptor 2)
- ATP2A2 (ATPase sarcoplasmic/endoplasmic reticulum Ca2+ transporting 2)
- CHRM2 (cholinergic receptor muscarinic 2)
- KCNK1 (potassium two pore domain channel subfamily K member 1)
- ATP1A2 (ATPase Na+/K+ transporting subunit alpha 2)
- ABCC8 (ATP binding cassette subfamily C member 8)
- KCNA5 (potassium voltage-gated channel subfamily A member 5)
- CACNB1 (calcium voltage-gated channel auxiliary subunit beta 1)
- FXYD2 (FXYD domain containing ion transport regulator 2)
- ADRB1 (adrenoceptor beta 1)
- SCN5A (sodium voltage-gated channel alpha subunit 5)
- ATP1B3 (ATPase Na+/K+ transporting subunit beta 3)
- CACNA1H (calcium voltage-gated channel subunit alpha1 H)
- ATP1A3 (ATPase Na+/K+ transporting subunit alpha 3)
- KCNJ8 (potassium inwardly rectifying channel subfamily J member 8)
- KCNE1 (potassium voltage-gated channel subfamily E regulatory subunit 1)
- PRKAR1A (protein kinase cAMP-dependent type I regulatory subunit alpha)
